# MSX1

Organism: Homo sapiens
Source: miEAA, miRTarBase mature

microRNAs (22):
hsa-miR-4316, hsa-miR-6804-5p, hsa-miR-6081, hsa-miR-1266-5p, hsa-miR-9500, hsa-miR-4441, hsa-miR-4518, hsa-miR-4302, hsa-miR-4680-5p, hsa-miR-4747-5p, hsa-miR-583, hsa-miR-4270, hsa-miR-7854-3p, hsa-miR-510-5p, hsa-miR-4738-3p, hsa-miR-6754-5p, hsa-miR-4746-3p, hsa-miR-4519, hsa-miR-6499-3p, hsa-miR-1294, hsa-miR-5196-5p, hsa-miR-211-3p
